amino-acid betaine transmembrane transporter activity
Escherichia coli K-12, Gene Ontology annotations

Enables the transfer of betaine from one side of a membrane to the other. Betaine is the N-trimethyl derivative of an amino acid.

Identifier: GO:0015199
Synonyms: betaine transmembrane transporter activity
Parent terms: is a quaternary ammonium group transmembrane transporter activity; is a modified amino acid transmembrane transporter activity
Child terms with annotated genes: ABC-type glycine betaine transporter activity (1)
Aspect: molecular function
Evidence codes: IBA biological aspect of ancestor; IMP mutant phenotype; NAS non-traceable author statement

Genes annotated directly (1):
- emrE (multidrug/betaine/choline efflux transporter EmrE): enables, IMP PMID:22942246; IBA

Complexes and other annotated entities (1):
- Low affinity betaine ABC transporter complex: enables, NAS PMID:26325238

Further genes annotated to more specific terms (1):
yehX
